Organism: Danio rerio
Source: Gene Ontology annotations
Aspect: biological process
Evidence codes: IEA electronic annotation; IMP mutant phenotype

Genes annotated directly (2):
- clstn1 (calsyntenin 1): acts upstream of or within, IMP PMID:28473757
- ckap5 (cytoskeleton associated protein 5): involved in, IEA

GO term: establishment or maintenance of microtubule cytoskeleton polarity
Any cellular process that results in the specification, formation or maintenance of polarized microtubule-based cytoskeletal structures.
Identifier: GO:0030951
Parent terms: is a microtubule cytoskeleton organization; is a establishment or maintenance of cytoskeleton polarity
